SLC13A2 (Homo sapiens): relations recorded in curated interaction databases

SLC13A2 interacts with AMFR (IntAct/BioGRID) [PMID 28514442]; ATG9A (IntAct/BioGRID) [PMID 28514442]; CERT1 (BioGRID) [PMID 33961781]; CREB3L1 (IntAct/BioGRID) [PMID 32296183]; ELOA (IntAct/BioGRID) [PMID 28514442]; GAN (BioGRID) [PMID 33961781]; GDA (BioGRID) [PMID 33961781]; GJA8 (IntAct/BioGRID) [PMID 32296183]; PCNX3 (IntAct/BioGRID) [PMID 28514442]; PGK2 (BioGRID) [PMID 33961781]; POLR1F (IntAct/BioGRID) [PMID 28514442]; RPS27A (BioGRID) [PMID 28514442]; SARAF (IntAct/BioGRID) [PMID 28514442]; SCAF4 (IntAct/BioGRID) [PMID 28514442]; SEC24D (IntAct/BioGRID) [PMID 28514442]; SRPK2 (BioGRID) [PMID 26167880]; TRIM54 (IntAct/BioGRID) [PMID 31391242]; UBA52 (IntAct/BioGRID) [PMID 28514442]; UBB (IntAct/BioGRID) [PMID 28514442]; UBC (BioGRID) [PMID 28514442]; WFS1 (IntAct) [PMID 32814053].